Organism: Homo sapiens
Source: Harmonizome dataset GeneSigDB Published Gene Signatures
Set type: PubMedID
Association: gene-PubMedID associations by PubMedID of publication reporting gene signature
Measurement: association by data aggregation

Genes (69):
- FGF13 (fibroblast growth factor 13)
- CDH22 (cadherin 22)
- PTPRZ1 (protein tyrosine phosphatase receptor type Z1)
- VAV2 (vav guanine nucleotide exchange factor 2)
- SCEL (sciellin)
- EML1 (EMAP like 1)
- GATA3 (GATA binding protein 3)
- PJA1 (praja ring finger ubiquitin ligase 1)
- NXN (nucleoredoxin)
- SLC16A10 (solute carrier family 16 member 10)
- TM7SF3 (transmembrane 7 superfamily member 3)
- SULT2A1 (sulfotransferase family 2A member 1)
- PXYLP1 (2-phosphoxylose phosphatase 1)
- CYP21A2 (cytochrome P450 family 21 subfamily A member 2)
- SORL1 (sortilin related receptor 1)
- SHOX (SHOX homeobox)
- ACSL6 (acyl-CoA synthetase long chain family member 6)
- COL15A1 (collagen type XV alpha 1 chain)
- PDK4 (pyruvate dehydrogenase kinase 4)
- ATP1B1 (ATPase Na+/K+ transporting subunit beta 1)
- CDKN2D (cyclin dependent kinase inhibitor 2D)
- FATE1 (fetal and adult testis expressed 1)
- SLC31A2 (solute carrier family 31 member 2)
- HES6 (hes family bHLH transcription factor 6)
- COL18A1 (collagen type XVIII alpha 1 chain)
- SYTL2 (synaptotagmin like 2)
- PLXNB2 (plexin B2)
- EPAS1 (endothelial PAS domain protein 1)
- FXYD6 (FXYD domain containing ion transport regulator 6)
- DCBLD2 (discoidin, CUB and LCCL domain containing 2)
- ETV1 (ETS variant transcription factor 1)
- AKR1B1 (aldo-keto reductase family 1 member B)
- TUBB (tubulin beta class I)
- CYP3A7 (cytochrome P450 family 3 subfamily A member 7)
- PDGFD (platelet derived growth factor D)
- DAAM2 (dishevelled associated activator of morphogenesis 2)
- CCN3 (cellular communication network factor 3)
- PPP2R5A (protein phosphatase 2 regulatory subunit B'alpha)
- COL11A1 (collagen type XI alpha 1 chain)
- ENPP2 (ectonucleotide pyrophosphatase/phosphodiesterase 2)
- NR0B1 (nuclear receptor subfamily 0 group B member 1)
- HSPB7 (heat shock protein family B (small) member 7)
- CHAD (chondroadherin)
- DDIT4L (DNA damage inducible transcript 4 like)
- BMP6 (bone morphogenetic protein 6)
- AMIGO2 (adhesion molecule with Ig like domain 2)
- HSD11B2 (hydroxysteroid 11-beta dehydrogenase 2)
- RAB31 (RAB31, member RAS oncogene family)
- ITGA1 (integrin subunit alpha 1)
- AXL (AXL receptor tyrosine kinase)
- ABCA3 (ATP binding cassette subfamily A member 3)
- NPTX2 (neuronal pentraxin 2)
- CIDEA (cell death inducing DFFA like effector a)
- APOA1 (apolipoprotein A1)
- IFIT3 (interferon induced protein with tetratricopeptide repeats 3)
- RIMS3 (regulating synaptic membrane exocytosis 3)
- CCM2L (CCM2 like scaffold protein)
- CCND3 (cyclin D3)
- SERPINA5 (serpin family A member 5)
- TBC1D13 (TBC1 domain family member 13)
- DUSP6 (dual specificity phosphatase 6)
- EMID1 (EMI domain containing 1)
- TNFRSF19 (TNF receptor superfamily member 19)
- PPP1R13B (protein phosphatase 1 regulatory subunit 13B)
- AKAP7 (A-kinase anchoring protein 7)
- MTCL1 (microtubule crosslinking factor 1)
- SHISAL1 (shisa like 1)
- LCP1 (lymphocyte cytosolic protein 1)
- TMOD1 (tropomodulin 1)

Gene list: 17761949-TableS1
Study: PMID:17761949
Link: http://genesigdb.org/genesigdb/signaturedetail.jsp?signatureId=17761949-TableS1
